Downstream Signaling Of Activated FGFR4 R-HSA-5654716
Homo sapiens, Enrichr library Reactome 2022

Set type: genes taking part in a curated pathway
Resource: https://reactome.org/download-data

Genes (26):
FGF1, FGF13, FGF16, FGF17, FGF18, FGF19, FGF20, FGF23, FGF4, FGF6, FGF8, FGF9, FGFR4, FRS2, FRS3, GRB2, HRAS, KLB, NRAS, PIGU, PIK3CA, PIK3R1, PLCG1, PTPN11, SHC1,
SOS1
